Transcription factor: Brd9 (bromodomain containing 9)
Organism: Mus musculus
Source: TFLink, small- and large-scale evidence (part 1 of 3)

Targets (10677):
1500011B03Rik 1700012A03Rik 1700013H16Rik 1700056E22Rik 1700064H15Rik 1700069L16Rik 1700102P08Rik 1810010H24Rik 1810024B03Rik 1810062G17Rik 2010109A12Rik 2010315B03Rik 2200002D01Rik 2210016L21Rik 2210418O10Rik 2310003L06Rik 2310009B15Rik 2310022A10Rik 2310033P09Rik 2310057M21Rik 2310061I04Rik 2410002F23Rik 2510039O18Rik 2610021A01Rik 2610318N02Rik
2700049A03Rik 2810021J22Rik 2810408A11Rik 3110001I22Rik 3110070M22Rik 4833439L19Rik 4930438A08Rik 4930447C04Rik 4930503L19Rik 4930519G04Rik 4930519P11Rik 4930524J08Rik 4930544D05Rik 4930550C14Rik 4930558K02Rik 4931422A03Rik 4933406P04Rik 4933424G06Rik 4933427D14Rik 4933430I17Rik 5730507C01Rik 6430548M08Rik 6430550D23Rik 6820408C15Rik 9130213A22Rik
9130230L23Rik 9430015G10Rik 9430069I07Rik 9530068E07Rik A130057D12Rik A330017A19Rik A4galt A530084C06Rik A630001G21Rik A630076J17Rik A830005F24Rik A930002H24Rik A930004D18Rik A930033H14Rik AA474408 Aaas Aacs Aadat Aagab Aak1 Aamdc Aamp Aar2 Aard Aars2
Aarsd1 Aasdh Aasdhppt Aatf Aatk AB124611 Abat Abca1 Abca13 Abca14 Abca17 Abca2 Abca3 Abca4 Abca5 Abca7 Abca8b Abcb10 Abcb1b Abcb6 Abcb7 Abcb8 Abcb9 Abcc1 Abcc10
Abcc4 Abcc5 Abcd1 Abcd3 Abcd4 Abce1 Abcf1 Abcf2 Abcf3 Abcg1 Abcg2 Abcg4 Abhd10 Abhd11 Abhd12 Abhd13 Abhd14a Abhd14b Abhd15 Abhd16a Abhd17a Abhd17b Abhd17c Abhd18 Abhd2
Abhd4 Abhd5 Abhd8 Abi1 Abi2 Abi3 Abitram Abl1 Abl2 Ablim1 Ablim2 Ablim3 Abr Abracl Abraxas1 Abraxas2 Abt1 Abtb1 Abtb3 Acaa1a Acaa2 Acaca Acacb Acad10 Acad11
Acad12 Acad8 Acad9 Acadm Acads Acadsb Acadvl Acap2 Acap3 Acat1 Acat2 Acbd3 Acbd4 Acbd5 Acbd6 Accs Acd Ace Acer2 Acer3 Ache Acin1 Ackr3 Acly Aco1
Acot1 Acot11 Acot12 Acot13 Acot2 Acot7 Acot8 Acot9 Acox1 Acox3 Acp2 Acp3 Acp5 Acp6 Acrbp Acsbg1 Acsf2 Acsf3 Acsl1 Acsl3 Acsl4 Acss1 Acss2 Acta1 Actb
Actg1 Actl6a Actl6b Actn1 Actn2 Actn4 Actr10 Actr1a Actr1b Actr2 Actr3 Actr5 Actr6 Actr8 Acvr1b Acvr2b Acy1 Acy3 Acyp1 Ada Adam10 Adam11 Adam15 Adam17 Adam19
Adam22 Adam23 Adam28 Adam3 Adam33 Adam5 Adam8 Adam9 Adamts10 Adamts15 Adamts17 Adamts4 Adamts7 Adamtsl1 Adamtsl5 Adap1 Adap2 Adarb1 Adat1 Adat3 Adck1 Adck2 Adck5 Adcy10 Adcy7
Adcy9 Add1 Add3 Adgrb1 Adgre5 Adgrg3 Adgrl1 Adgrl2 Adgrl3 Adgrv1 Adi1 Adipor1 Adipor2 Adk Adnp Adnp2 Ado Adora2a Adora2b Adpgk Adprm Adprs Adra2b Adrm1 Adsl
Adss2 Aebp2 Aen Afap1 Afap1l2 Aff1 Aff2 Aff4 Afg1l Afg2a Afg3l1 Afg3l2 Afmid Aftph Agap1 Agap3 Agbl3 Agbl5 Agfg1 Agfg2 Aggf1 Agk Agl Ago1 Ago2
Ago3 Agpat1 Agpat2 Agps Agrn Agrp Agtpbp1 Agtrap Ahctf1 Ahcyl1 Ahcyl2 Ahdc1 Ahi1 Ahrr Ahsa1 Ahsa2 AI854703 Aicda Aida Aif1l Aifm1 Aifm2 Aifm3 Aimp1 Aip
Aire Airim Ajm1 Ajuba Ak2 Ak4 Ak5 Ak6 Ak7 Ak9 Akain1 Akap1 Akap10 Akap11 Akap12 Akap13 Akap5 Akap7 Akap8l Akip1 Akirin1 Akirin2 Akna Akr1a1 Akr1b1
Akr1b10 Akr1c18 Akr1c19 Akr7a5 Akt1 Akt1s1 Akt2 Aktip Alad Alas1 Alcam Aldh16a1 Aldh18a1 Aldh1a2 Aldh1a3 Aldh1b1 Aldh1l2 Aldh2 Aldh3a2 Aldh4a1 Aldh5a1 Aldh6a1 Aldh7a1 Aldh9a1 Aldoa
Aldoc Alg1 Alg10 Alg11 Alg12 Alg13 Alg14 Alg2 Alg3 Alg5 Alg6 Alg8 Alg9 Alkbh1 Alkbh2 Alkbh3 Alkbh4 Alkbh5 Alkbh7 Alkbh8 Alms1 Alox12e Aloxe3 Alpi Alpl
Als2 Als2cl Alyref Alyref2 Amacr Ambra1 Amd1 Amdhd1 Amdhd2 Amer3 Amfr Amigo3 Ammecr1l Amn1 Amot Amotl2 Ampd2 Ampd3 Amt Amz2 Anapc1 Anapc10 Anapc11 Anapc13 Anapc15
Anapc16 Anapc2 Anapc4 Anapc5 Anapc7 Ang Angel1 Angel2 Angpt1 Angpt2 Angptl2 Angptl8 Ank2 Ank3 Ankef1 Ankfy1 Ankhd1 Ankle1 Ankle2 Ankra2 Ankrd10 Ankrd12 Ankrd13a Ankrd13b Ankrd13c
Ankrd13d Ankrd17 Ankrd2 Ankrd24 Ankrd26 Ankrd28 Ankrd33 Ankrd35 Ankrd37 Ankrd39 Ankrd40 Ankrd42 Ankrd44 Ankrd46 Ankrd52 Ankrd53 Ankrd55 Ankrd6 Ankrd9 Anks1 Anks3 Ankzf1 Anln Ano10 Ano6
Ano8 Ano9 Anp32a Anp32b Anp32e Anpep Antkmt Anxa11 Anxa2 Anxa3 Anxa4 Anxa5 Anxa6 Aox2 Aox3 Ap1ar Ap1b1 Ap1g1 Ap1g2 Ap1m1 Ap1s1 Ap1s3 Ap2a1 Ap2a2 Ap2b1
Ap2m1 Ap2s1 Ap3b1 Ap3d1 Ap3m1 Ap3m2 Ap3s2 Ap4b1 Ap4e1 Ap4m1 Ap5b1 Ap5m1 Ap5s1 Ap5z1 Apaf1 Apba1 Apba3 Apbb1ip Apbb2 Apbb3 Apc Apc2 Apcdd1 Apeh Apela
Apex1 Apex2 Aph1a Aph1b Aph1c Api5 Apip Aplf Aplnr Aplp1 Aplp2 Apmap Apobec1 Apobec3 Apobr Apoc2 Apoe Apoo Apool App Appbp2 Appl1 Appl2 Aprt Aptx
Aqp11 Aqp9 Aqr Araf Arap1 Arap2 Arb2a Arcn1 Arel1 Arf1 Arf2 Arf3 Arf4 Arf5 Arfgap1 Arfgap2 Arfgap3 Arfgef1 Arfgef2 Arfip1 Arfip2 Arfrp1 Arglu1 Arhgap1 Arhgap11a
Arhgap12 Arhgap17 Arhgap18 Arhgap19 Arhgap20 Arhgap21 Arhgap22 Arhgap23 Arhgap24 Arhgap26 Arhgap27 Arhgap28 Arhgap29 Arhgap30 Arhgap31 Arhgap35 Arhgap39 Arhgap4 Arhgap42 Arhgap44 Arhgap45 Arhgap9 Arhgdia Arhgdib Arhgdig
Arhgef1 Arhgef10 Arhgef10l Arhgef12 Arhgef17 Arhgef18 Arhgef19 Arhgef2 Arhgef25 Arhgef28 Arhgef3 Arhgef39 Arhgef7 Arid1a Arid1b Arid2 Arid3a Arid3b Arid4a Arid4b Arid5a Arih1 Arih2 Ark2c Ark2n
Arl1 Arl10 Arl13b Arl14ep Arl15 Arl16 Arl2 Arl2bp Arl3 Arl4a Arl4c Arl4d Arl5a Arl5b Arl6ip1 Arl6ip4 Arl6ip5 Arl6ip6 Arl8b Armc1 Armc10 Armc2 Armc5 Armc6 Armc7
Armc8 Armc9 Armcx1 Armcx4 Armcx5 Armcx6 Armh1 Armh3 Arnt Arpc1a Arpc2 Arpc3 Arpc4 Arpc5 Arpc5l Arpin Arpp19 Arrb1 Arrb2 Arrdc1 Arrdc2 Arrdc3 Arrdc4 Arsa Arsg
Arsk Art3 Art5 Arv1 Arvcf Asah1 Asap1 Asap2 Asap3 Asb1 Asb11 Asb15 Asb2 Asb3 Asb4 Asb6 Asb7 Asb8 Ascc1 Ascc2 Ascc3 Ascl1 Ascl4 Asf1a Asf1b
Asgr1 Ash1l Ash2l Asic3 Asl Asns Asnsd1 Asph Asphd1 Aspm Aspscr1 Asrgl1 Ass1 Aste1 Astl Asxl1 Asxl2 Atad1 Atad2 Atad2b Atad3a Atad5 Atat1 Ate1 Atf1
Atf2 Atf3 Atf5 Atf6 Atf6b Atf7ip Atg10 Atg101 Atg12 Atg13 Atg14 Atg16l1 Atg16l2 Atg2a Atg2b Atg3 Atg4b Atg4c Atg4d Atg5 Atg7 Atg9a Atic Atl1 Atl2
Atl3 Atm Atmin Atn1 Atosa Atosb Atox1 Atp10d Atp11a Atp11b Atp11c Atp13a1 Atp13a2 Atp13a3 Atp1a1 Atp1a2 Atp1a3 Atp1b1 Atp1b2 Atp1b3 Atp23 Atp2a2 Atp2b1 Atp2b2 Atp2b4
Atp2c1 Atp4a Atp5f1a Atp5f1b Atp5f1c Atp5f1d Atp5f1e Atp5mc1 Atp5mc2 Atp5mc3 Atp5me Atp5mf Atp5mj Atp5mk Atp5pb Atp5pd Atp5pf Atp5po Atp6ap1 Atp6ap2 Atp6v0a1 Atp6v0a2 Atp6v0b Atp6v0c Atp6v0d1
Atp6v0e Atp6v0e2 Atp6v1a Atp6v1b2 Atp6v1c1 Atp6v1d Atp6v1e1 Atp6v1f Atp6v1g2 Atp6v1h Atp7a Atp7b Atp8a1 Atp8b2 Atp8b3 Atp8b4 Atp8b5 Atp9a Atp9b Atpaf1 Atpaf2 Atr Atraid Atrip Atrn
Atrnl1 Atrx Atxn10 Atxn1l Atxn2 Atxn2l Atxn3 Atxn7l1 Atxn7l2 Atxn7l3 Auh Aunip Aup1 Aurka Aurkaip1 Aurkb Auts2 Aven Avil Avl9 Avpi1 AW554918 Axdnd1 Axin1 Axin2
Azgp1 Azi2 Azin1 Azin2 B230217C12Rik B230307C23Rik B3galnt2 B3galt4 B3galt5 B3gat3 B3glct B3gnt2 B3gnt5 B3gnt7 B3gnt8 B4galnt1 B4galnt3 B4galnt4 B4galt1 B4galt3 B4galt5 B4galt6 B4galt7 B4gat1 B9d1
B9d2 Babam1 Babam2 Bacc1 Bace1 Bace2 Bach1 Bad Bag1 Bag3 Bag5 Bag6 Bahcc1 Baiap2 Baiap2l1 Baiap3 Bak1 Bambi Banf1 Bank1 Banp Bap1 Bard1 Barhl1 Basp1
Batf2 Batf3 Bax Baz1a Baz1b Baz2b Bbc3 Bbip1 Bbof1 Bbs1 Bbs10 Bbs12 Bbs4 Bbs5 Bbs7 Bbs9 Bbx BC025920 BC034090 BC035044 BC049762 Bcam Bcan Bcap29 Bcap31
Bcar1 Bcar3 Bcas1 Bcas2 Bcas3 Bcat1 Bcat2 Bccip Bcdin3d Bche Bckdha Bckdhb Bckdk Bcl10 Bcl11a Bcl11b Bcl2 Bcl2l1 Bcl2l11 Bcl2l12 Bcl2l13 Bcl2l2 Bcl3 Bcl6 Bcl6b
Bcl7b Bcl7c Bcl9 Bclaf1 Bclaf3 Bcor Bcorl1 Bcr Bcs1l Bdh1 Bdh2 Bdkrb2 Bdp1 Becn1 Bend4 Bend5 Best1 Bet1 Bet1l Bfar Bhlha15 Bhlhe40 Bicd1 Bicd2 Bicdl1
Bicdl2 Bid Bin2 Bin3 Birc2 Birc5 Birc6 Bivm Blcap Blm Blmh Bloc1s1 Bloc1s4 Bloc1s5 Bloc1s6 Bltp1 Bltp3a Bltp3b Blvra Blvrb Blzf1 Bmal1 Bmal2 Bmf Bmi1
Bmp2k Bmp4 Bmp8a Bmpr1a Bmpr1b Bmpr2 Bms1 Bmyc Bnip1 Bnip2 Bnip3 Bnip3l Bnipl Bod1 Bod1l Bok Bola1 Bola2 Bola3 Bop1 Borcs5 Borcs6 Bpgm Bphl Bpifb5
Bpnt1 Bptf Braf Brap Brat1 Brca1 Brca2 Brcc3 Brd1 Brd10 Brd2 Brd3 Brd4 Brd7 Brd8 Brd9 Brdt Brf1 Brf2 Bri3 Bri3bp Brix1 Brk1 Brme1 Brms1
Brms1l Brox Brpf1 Brpf3 Brsk1 Brwd1 Bscl2 Bsdc1 Bsg Bst2 Bsx Btaf1 Btbd16 Btbd19 Btbd2 Btbd3 Btbd6 Btbd7 Btbd8 Btbd9 Btd Btf3 Btf3l4 Btg1 Btg2
Btg3 Btk Btnl1 Btrc Bub1 Bub1b Bub3 Bud13 Bud23 Bud31 Bysl Bzw1 C130050O18Rik C1d C1galt1 C1galt1c1 C1qbp C1qc C1ql1 C1ql2 C1ql4 C1qtnf12 C1qtnf7 C1ra C1rb
C1rl C1s1 C2cd2 C2cd2l C2cd3 C2cd4b C2cd4c C2cd5 C4bp C5ar1 C5ar2 C8g Ca11 Ca13 Ca5a Ca5b Ca7 Ca9 Caap1 Cab39 Cab39l Cabin1 Cables2 Cabp1 Cabp2
Cabyr Cacfd1 Cacna1a Cacna1c Cacna1h Cacna1i Cacnb1 Cacnb3 Cacng2 Cacng6 Cactin Cacul1 Cacybp Cad Cadm1 Cadm4 Cadps2 Cage1 Calb1 Calb2 Calcoco1 Calcoco2 Calcr Calcrl Cald1
Calhm2 Calhm5 Calm1 Calm2 Calm3 Calr Calr3 Calu Camk1d Camk2d Camk2g Camk2n2 Camkk1 Camkk2 Camkmt Camkv Caml Camsap1 Camsap2 Camta1 Cand1 Cant1 Cap1 Capn1 Capn10
Capn15 Capn2 Capn5 Capn7 Capn8 Capns1 Caprin1 Caprin2 Caps2 Capza1 Capza2 Capzb Card19 Card6 Card9 Carf Carhsp1 Carm1 Carmil1 Carmil3 Carnmt1 Cars1 Cars2 Cartpt Casc3
Casd1 Cask Caskin2 Casp2 Casp3 Casp4 Casp6 Casp7 Casp8ap2 Casp9 Cast Castor1 Castor2 Casz1 Cat Catip Catsper2 Catspere2 Catsperg1 Cavin1 Cbarp Cbfa2t2 Cbfa2t3 Cbfb Cbl
Cblb Cblc Cbll1 Cbln3 Cbr1b Cbr4 Cbs Cbx1 Cbx5 Cbx6 Cbx7 Cc2d1a Cc2d1b Cc2d2a Ccar1 Ccar2 Ccbe1 Ccdc102a Ccdc107 Ccdc112 Ccdc116 Ccdc117 Ccdc12 Ccdc122 Ccdc124
Ccdc126 Ccdc127 Ccdc13 Ccdc134 Ccdc136 Ccdc137 Ccdc138 Ccdc14 Ccdc146 Ccdc148 Ccdc15 Ccdc150 Ccdc157 Ccdc158 Ccdc159 Ccdc162 Ccdc163 Ccdc167 Ccdc17 Ccdc171 Ccdc174 Ccdc177 Ccdc178 Ccdc18 Ccdc181
Ccdc184 Ccdc186 Ccdc191 Ccdc22 Ccdc25 Ccdc28a Ccdc30 Ccdc34 Ccdc38 Ccdc40 Ccdc43 Ccdc47 Ccdc50 Ccdc57 Ccdc59 Ccdc6 Ccdc61 Ccdc62 Ccdc63 Ccdc66 Ccdc71 Ccdc71l Ccdc73 Ccdc74a Ccdc77
Ccdc78 Ccdc8 Ccdc82 Ccdc83 Ccdc85b Ccdc85c Ccdc86 Ccdc87 Ccdc88a Ccdc88c Ccdc92 Ccdc92b Ccdc97 Ccdc9b Cchcr1 Ccin Ccl24 Ccl25 Ccl3 Ccm2 Ccn1 Ccn2 Ccna2 Ccnb1 Ccnb2
Ccnc Ccnd1 Ccnd2 Ccnd3 Ccndbp1 Ccne1 Ccne2 Ccnf Ccng1 Ccng2 Ccnh Ccni Ccnj Ccnjl Ccnk Ccnl1 Ccnl2 Ccno Ccnq Ccnt1 Ccnt2 Ccny Ccnyl1 Ccp110 Ccpg1
Ccr1 Ccr1l1 Ccr5 Ccr9 Ccs Ccsap Ccser2 Cct2 Cct4 Cct6b Cct7 Cct8 Ccz1 Cd109 Cd151 Cd164 Cd164l2 Cd177 Cd180 Cd200r4 Cd22 Cd24a Cd274 Cd2ap Cd2bp2
Cd300a Cd300lf Cd320 Cd37 Cd38 Cd46 Cd47 Cd53 Cd59b Cd6 Cd63 Cd68 Cd7 Cd81 Cd82 Cd9 Cdan1 Cdc123 Cdc14b Cdc16 Cdc20 Cdc25a Cdc25b Cdc26 Cdc27
Cdc34 Cdc37 Cdc37l1 Cdc40 Cdc42 Cdc42bpa Cdc42bpb Cdc42bpg Cdc42ep2 Cdc42ep3 Cdc42ep4 Cdc42ep5 Cdc42se1 Cdc42se2 Cdc45 Cdc50a Cdc5l Cdc6 Cdc7 Cdc73 Cdca2 Cdca3 Cdca4 Cdca5 Cdca7
Cdca7l Cdca8 Cdh1 Cdh10 Cdh15 Cdh18 Cdh2 Cdh20 Cdh24 Cdh3 Cdh8 Cdhr1 Cdip1 Cdipt Cdiptos Cdk1 Cdk10 Cdk11b Cdk12 Cdk13 Cdk16 Cdk17 Cdk18 Cdk19 Cdk2
Cdk20 Cdk2ap1 Cdk2ap2 Cdk4 Cdk5 Cdk5r1 Cdk5r2 Cdk5rap1 Cdk5rap2 Cdk5rap3 Cdk6 Cdk7 Cdk8 Cdk9 Cdkal1 Cdkl3 Cdkl5 Cdkn1a Cdkn1b Cdkn1c Cdkn2a Cdkn2aip Cdkn2b Cdkn2d Cdkn3
Cdnf Cdon Cdpf1 Cdr2 Cdr2l Cds2 Cdt1 Cdv3 Cdyl Cdyl2 Ceacam1 Cebpa Cebpb Cebpd Cebpe Cebpg Cebpz Cebpzos Cecr2 Cela3b Celf1 Celf2 Celf5 Celf6 Celsr1
Celsr2 Celsr3 Cemip Cemip2 Cenatac Cend1 Cenpb Cenpc1 Cenpe Cenpf Cenph Cenpi Cenpk Cenpl Cenpm Cenpn Cenpo Cenpp Cenpq Cenps Cenpt Cenpu Cenpv Cenpw Cenpx
Cep104 Cep112 Cep120 Cep126 Cep128 Cep131 Cep135 Cep152 Cep162 Cep164 Cep170 Cep19 Cep192 Cep250 Cep290 Cep295 Cep350 Cep41 Cep44 Cep55 Cep57 Cep57l1 Cep63 Cep68 Cep70
Cep72 Cep76 Cep78 Cep83 Cep85 Cep85l Cep95 Cep97 Cept1 Cercam Cerk Cerkl Cers1 Cers2 Cers4 Cers5 Cers6 Cert1 Cetn3 Cetn4 Cfap100 Cfap119 Cfap126 Cfap157 Cfap184
Cfap20 Cfap206 Cfap20dc Cfap210 Cfap221 Cfap251 Cfap263 Cfap298 Cfap299 Cfap300 Cfap36 Cfap410 Cfap44 Cfap45 Cfap46 Cfap52 Cfap54 Cfap57 Cfap58 Cfap61 Cfap65 Cfap69 Cfap70 Cfap77 Cfap91
Cfap97 Cfap97d1 Cfdp1 Cfh Cfl1 Cfl2 Cflar Cfp Cggbp1 Cgn Cgnl1 Cgref1 Cgrrf1 Chac1 Chac2 Chadl Chaf1a Chaf1b Champ1 Chchd1 Chchd2 Chchd2l2 Chchd3 Chchd4 Chchd5
Chchd6 Chchd7 Chd1 Chd1l Chd2 Chd3 Chd4 Chd5 Chd6 Chd7 Chd8 Chd9 Chdh Chek1 Chek2 Cherp Chfr Chic1 Chic2 Chid1 Chka Chmp1a Chmp1b2 Chmp2a Chmp2b
Chmp3 Chmp4b Chmp5 Chmp6 Chmp7 Chn1 Chordc1 Chp1 Chpf Chpf2 Chpt1 Chrdl2 Chrm3 Chrm5 Chrna5 Chrna7 Chrnb1 Chrnb2 Chrnd Chst10 Chst11 Chst12 Chst14 Chst15 Chst5
Chst8 Chsy1 Chtf18 Chtf8 Chtop Chuk Churc1 Ciao1 Ciao2a Ciao2b Ciao3 Ciapin1 Cib1 Cib2 Cic Cideb Cilk1 Cimap2 Cimip3 Cinp Cip2a Cipc Cirbp Cirsr Cisd1
Cisd2 Cisd3 Cish Cited2 Cited4 Ciz1 Ckap2 Ckap2l Ckap4 Ckap5 Cklf Cks2 Clasp1 Clasrp Clba1 Clcc1 Clcn1 Clcn2 Clcn3 Clcn4 Clcn5 Clcn6 Clcn7 Cldn1 Cldn12
Cldn15 Cldn4 Cldnd1 Clec12a Clec16a Clec2d Clec4a3 Clec4e Clec4g Clgn Clhc1 Clic1 Clic4 Clint1 Clip1 Clip2 Clip3 Clk1 Clk2 Clk4 Cln3 Cln5 Cln6 Clns1a Clock
Clp1 Clpb Clpp Clptm1 Clptm1l Clpx Clstn1 Clta Cltb Cltc Clu Cluh Clybl Cmah Cmas Cmbl Cmc1 Cmc2 Cmc4 Cmip Cmklr1 Cmpk1 Cmpk2 Cmss1 Cmtm4
Cmtm6 Cmtm7 Cmtr1 Cmtr2 Cnbd2 Cnbp Cndp2 Cnep1r1 Cnih1 Cnih2 Cnih3 Cnih4 Cnksr3 Cnn2 Cnn3 Cnnm2 Cnnm3 Cnnm4 Cnot1 Cnot10 Cnot11 Cnot12 Cnot2 Cnot3 Cnot4
Cnot6 Cnot6l Cnot7 Cnot8 Cnot9 Cnp Cnppd1 Cnpy1 Cnpy2 Cnpy3 Cnpy4 Cnr2 Cnst Cntd1 Cntln Cntn2 Cntnap2 Cntrl Cntrob Coa3 Coa4 Coa5 Coa6 Coa7 Coa8
Coasy Cobl Cog1 Cog2 Cog3 Cog4 Cog5 Cog6 Cog7 Cog8 Coil Col16a1 Col18a1 Col1a1 Col22a1 Col23a1 Col26a1 Col27a1 Col2a1 Col4a2 Col5a3 Col6a2 Col6a4 Col8a2 Col9a3
Colgalt1 Commd1 Commd10 Commd1b Commd2 Commd3 Commd4 Commd5 Commd6 Commd7 Commd9 Comp Comt Comtd1 Cop1 Copa Copb1 Copb2 Cope Copg1 Copg2 Coprs Cops2 Cops3 Cops4
Cops5 Cops6 Cops7a Cops7b Cops8 Cops9 Coq10a Coq2 Coq3 Coq4 Coq5 Coq6 Coq7 Coq8a Coq8b Coq9 Corin Coro1a Coro1b Coro1c Coro2a Coro2b Coro6 Coro7 Cotl1
Cox10 Cox11 Cox14 Cox15 Cox16 Cox17 Cox18 Cox19 Cox20 Cox4i1 Cox5a Cox5b Cox5b-ps Cox6a1 Cox6b1 Cox6b2 Cox6c Cox7a1 Cox7a2 Cox7a2l Cox7b Cox7c Cox8a Coxfa4 Cp
Cpa3 Cpap Cpd Cpe Cpeb1 Cpeb2 Cpeb3 Cplane1 Cplane2 Cpne1 Cpne2 Cpne3 Cpne4 Cpne6 Cpne8 Cpne9 Cpox Cpped1 Cpq Cpsf1 Cpsf2 Cpsf3 Cpsf4 Cpsf6 Cpsf7
Cpt1c Cpt2 Cptp Cpz Cr1l Cr2 Cracd Cracdl Cracr2a Cradd Cramp1 Crat Crb1 Crb2 Crbn Crcp Creb1 Creb3 Creb3l2 Creb5 Crebl2 Crebrf Crebzf Creg1 Creld1
Creld2 Crem Crhbp Crhr1 Crip1 Crip2 Cript Cripto Crk Crkl Crlf2 Crlf3 Crls1 Crmp1 Crnkl1 Crocc Crot Crtc1 Crtc2 Crtc3 Cry1 Crybg1 Crybg2 Crygd Crygn
Cryl1 Cryz Cryzl1 Cryzl2 Cs Csde1 Cse1l Csf1r Csf2rb2 Csf3r Csgalnact2 Csk Csmd3 Csn1s2b Csnk1a1 Csnk1d Csnk1e Csnk1g1 Csnk1g2 Csnk1g3 Csnk2a1 Csnk2a2 Csnk2b Cspg4 Cspg5
Cspp1 Csrnp2 Csrnp3 Csrp1 Csrp2 Csrp3 Cst3 Cst7 Csta3 Cstb Cstdc2 Cstdc5 Cstf1 Cstf2 Cstf2t Cstf3 Ctbp1 Ctbp2 Ctbs Ctc1 Ctcf Ctdnep1 Ctdp1 Ctdsp1 Ctdsp2
Ctdspl Ctdspl2 Cth Ctif Ctnna1 Ctnna2 Ctnna3 Ctnnal1 Ctnnb1 Ctnnbip1 Ctnnbl1 Ctnnd1 Ctps2 Ctr9 Cts3 Ctsa Ctsb Ctsc Ctsd Ctsf Ctsg Ctsh Ctsl Cttn Ctu1
Ctu2 Ctxn1 Cuedc1 Cuedc2 Cul1 Cul2 Cul3 Cul4a Cul4b Cul5 Cul7 Cul9 Cuta Cutc Cux1 Cux2 Cwc15 Cwc22 Cwc25 Cwc27 Cwf19l1 Cx3cl1 Cxcl14 Cxxc1 Cxxc5
Cyb561 Cyb561a3 Cyb561d1 Cyb561d2 Cyb5b Cyb5d1 Cyb5d2 Cyb5r1 Cyb5r4 Cybc1 Cyc1 Cycs Cyfip1 Cyfip2 Cyhr1 Cyld Cyp1b1 Cyp20a1 Cyp24a1 Cyp2s1 Cyp2w1 Cyp39a1 Cyp46a1 Cyp4f13 Cyp4f16
Cyp4f18 Cyp51 Cyren Cyria Cyrib Cysrt1 Cystm1 Cyth1 Cyth2 Cyth3 Cytl1 Czib D16Ertd472e D17H6S53E D2hgdh D330020A13Rik D3Ertd751e D430019H16Rik D5Ertd579e D630045J12Rik D8Ertd738e Daam1 Dab1 Dab2ip Dact3
Dad1 Dag1 Dagla Daglb Dalrd3 Dand5 Dap Dap3 Dapk1 Dapk2 Dapk3 Dapp1 Dars1 Dars2 Daxx Dazap1 Dazap2 Dbf4 Dbi Dbil5 Dbndd1 Dbnl Dbp Dbr1 Dbt
Dcaf1 Dcaf10 Dcaf11 Dcaf12 Dcaf13 Dcaf15 Dcaf17 Dcaf4 Dcaf5 Dcaf6 Dcaf8 Dcakd Dcbld1 Dcbld2 Dcdc2b Dck Dclk1 Dclk2 Dclre1b Dclre1c Dcp1a Dcp1b Dcp2 Dcph1 Dcps
Dcst1 Dctd Dctn1 Dctn2 Dctn5 Dctn6 Dctpp1 Dcun1d2 Dcun1d3 Dcun1d4 Dcun1d5 Dda1 Ddah2 Ddb1 Ddb2 Ddc Ddhd1 Ddhd2 Ddi2 Ddias Ddit3 Ddit4 Ddost Ddr1 Ddrgk1
Ddt Ddx1 Ddx10 Ddx11 Ddx17 Ddx18 Ddx19a Ddx19b Ddx20 Ddx21 Ddx23 Ddx24 Ddx25 Ddx27 Ddx31 Ddx39b Ddx3x Ddx41 Ddx42 Ddx43 Ddx46 Ddx47 Ddx49 Ddx50 Ddx51
Ddx52 Ddx54 Ddx55 Ddx56 Ddx59 Ddx6 Deaf1 Decr1 Decr2 Dedd Dedd2 Def6 Def8 Defb30 Defb40 Degs1 Dek Dele1 Dennd10 Dennd1a Dennd1c Dennd2a Dennd2b Dennd2c Dennd3
Dennd4a Dennd4b Dennd4c Dennd5a Dennd5b Dennd6b Denr Depdc1a Depdc1b Depdc5 Depdc7 Deptor Dera Derl1 Derl2 Derpc Des Desi1 Desi2 Det1 Deup1 Dexi Dffa Dffb Dgat1
Dgcr2 Dgcr6 Dgcr8 Dgkd Dgke Dgkg Dgkq Dgkz Dguok Dhcr7 Dhdds Dhfr Dhodh Dhps Dhrs1 Dhrs11 Dhrs13 Dhrs3 Dhrs4 Dhrs7 Dhrs7b Dhrs9 Dhtkd1 Dhx15 Dhx16
Dhx29 Dhx30 Dhx32 Dhx33 Dhx34 Dhx35 Dhx36 Dhx37 Dhx38 Dhx40 Dhx57 Dhx8 Dhx9 Diablo Diaph1 Diaph2 Diaph3 Dicer1 Dido1 Dimt1 Dio2 Dip2a Dip2b Dip2c Dipk1a
Dipk1b Dipk2a Diras2 Dis3 Dis3l Dis3l2 Disp1 Disp2 Disp3 Dixdc1 Dkc1 Dlat Dlc1 Dld Dlg1 Dlg3 Dlg4 Dlg5 Dlgap1 Dlgap4 Dlgap5 Dll3 Dlst Dlx1 Dlx4
Dmac1 Dmac2l Dmap1 Dmbx1 Dmc1 Dmd Dmrt1 Dmtf1 Dmwd Dmxl1 Dmxl2 Dna2 Dnaaf1 Dnaaf19 Dnaaf4 Dnaaf5 Dnah9 Dnai1 Dnai2 Dnai4 Dnai7 Dnaja1 Dnaja2 Dnaja3 Dnajb1
Dnajb11 Dnajb12 Dnajb13 Dnajb14 Dnajb4 Dnajb5 Dnajb6 Dnajb9 Dnajc1 Dnajc10 Dnajc11 Dnajc13 Dnajc14 Dnajc15 Dnajc16 Dnajc17 Dnajc18 Dnajc19 Dnajc2 Dnajc21 Dnajc22 Dnajc24 Dnajc25 Dnajc28 Dnajc3
Dnajc30 Dnajc4 Dnajc5 Dnajc7 Dnajc8 Dnajc9 Dnal1 Dnal4 Dnali1 Dnase1l1 Dnase1l3 Dnase2a Dnd1 Dnhd1 Dnlz Dnm1 Dnm1l Dnm2 Dnmt1 Dnmt3a Dnmt3l Dnpep Dnph1 Dnttip1 Dnttip2
Dock1 Dock11 Dock2 Dock3 Dock4 Dock5 Dock6 Dock7 Dock8 Dock9 Dohh Dok2 Dok4 Dolk Donson Dop1a Dop1b Dot1l Dpagt1 Dpcd Dpf1 Dpf2 Dph1 Dph2 Dph3
Dph5 Dph6 Dph7 Dpm1 Dpm2 Dpm3 Dpp3 Dpp7 Dpp8 Dppa5a Dpy19l1 Dpy19l2 Dpy19l3 Dpy19l4 Dpy30 Dpyd Dpysl2 Dr1 Dram1 Drap1 Drc10 Drc11 Drc12 Drc2 Drc3
Drc4 Drc5 Drc8 Drd1 Drd2 Drg1 Drg2 Drosha Dscc1 Dsel Dsn1 Dst Dstn Dstyk Dtd1 Dtd2 Dtl Dtnb Dtnbp1 Dtwd1 Dtwd2 Dtx2 Dtx3 Dtx3l Dtx4
Dtymk Dus1l Dus2 Dus4l Dusp1 Dusp10 Dusp11 Dusp12 Dusp13 Dusp14 Dusp16 Dusp18 Dusp19 Dusp2 Dusp22 Dusp23 Dusp28 Dusp3 Dusp4 Dusp5 Dusp6 Dusp9 Dut Dux Dvl1
Dvl2 Dvl3 Dxo Dync1h1 Dync1i1 Dync1i2 Dync1li1 Dync1li2 Dync2h1 Dync2i1 Dync2li1 Dynll1 Dynll2 Dynlrb2 Dynlt1 Dynlt2b Dynlt3 Dynlt4 Dyrk1a Dyrk1b Dyrk3 Dysf Dzank1 Dzip1 Dzip3
E030030I06Rik E2f2 E2f3 E2f4 E2f6 E2f7 E2f8 E4f1 Eaf1 Eaf2 Eapp Ears2 Ebag9 Ebf1 Ebf4 Ebi3 Ebna1bp2 Ebp Ebpl Ecd Ece1 Ece2 Ecel1 Ech1 Echdc1
Echdc3 Echs1 Eci1 Eci2 Ecpas Ecsit Ect2 Ect2l Eda Edar Edaradd Edc3 Edc4 Eddm13 Edem1 Edem2 Edem3 Edf1 Edn1 Edrf1 Eea1 Eed Eef1a1 Eef1akmt1 Eef1akmt2
Eef1akmt4 Eef1b2 Eef1d Eef1e1 Eef1g Eef2 Eef2k Eef2kmt Eefsec Eeig2 Eepd1 Efcab11 Efcab12 Efcab14 Efcab7 Efcab9 Efcc1 Efhb Efhc1 Efhd2 Efl1 Efna1 Efna3 Efna4 Efnb3
Efr3a Efr3b Efs Eftud2 Egf Egln1 Egln2 Egln3 Egr1 Egr2 Egr4 Ehbp1 Ehbp1l1 Ehd1 Ehd2 Ehd3 Ehmt1 Ei24 Eid2 Eid2b Eif1 Eif1a Eif1ad Eif1ax Eif1b
Eif2a Eif2ak1 Eif2ak2 Eif2ak4 Eif2b1 Eif2b2 Eif2b3 Eif2b4 Eif2b5 Eif2d Eif2s1 Eif2s2 Eif2s3x Eif3b Eif3c Eif3d Eif3e Eif3f Eif3g Eif3h Eif3i Eif3j1 Eif3k Eif3l Eif3m
Eif4a1 Eif4a2 Eif4a3 Eif4b Eif4e Eif4e2 Eif4e3 Eif4ebp1 Eif4ebp2 Eif4enif1 Eif4g1 Eif4g2 Eif4g3 Eif4h Eif5 Eif5a Eif5b Eif6 Eipr1 Elac1 Elapor1 Elapor2 Elavl1 Elavl2 Elavl3
Elavl4 Elf1 Elf2 Elf3 Elf4 Elf5 Elk3 Elk4 Ell Ell2 Elmo1 Elmo2 Elmo3 Elmod2 Elmod3 Eloa Elob Eloc Elof1 Elovl1 Elovl2 Elovl4 Elovl5 Elovl6 Elovl7
Elp1 Elp2 Elp3 Elp4 Elp5 Elp6 Emb Emc1 Emc10 Emc2 Emc3 Emc4 Emc6 Emc7 Emc8 Emc9 Emd Eme1 Eme2 Emg1 Emilin1 Eml2 Eml3 Eml5 Eml6
Emp1 Emp3 Emsy Emx1 En2 Enah Enc1 Endog Endov Enho Enkd1 Enkur Eno1 Eno2 Enoph1 Enox2 Ensa Entpd1 Entpd5 Entpd6 Entpd7 Entpd8 Entr1 Entrep3 Eny2
Eogt Ep300 Ep400 Epas1 Epb41 Epb41l2 Epb41l4a Epb41l4b Epb41l5 Epc1 Epc2 Epdr1 Epg5 Epha1 Epha2 Epha3 Epha7 Ephb1 Ephb3 Ephb4 Ephb6 Ephx1 Epm2a Epm2aip1 Epn1
Epn2 Epo Epop Eprs1 Eps15 Eps15l1 Eps8 Epsti1 Eral1 Erap1 Erbb2 Erbb3 Erc1 Erc2 Ercc1 Ercc2 Ercc3 Ercc4 Ercc5 Ercc6l Ercc6l2 Ercc8 Erfe Erg Erg28
Ergic1 Ergic2 Ergic3 Erh Eri1 Eri2 Eri3 Erich1 Erlec1 Erlin1 Erlin2 Ermp1 Ern1 Ero1a Ero1b Erp29 Erp44 Errfi1 Esam Esco1 Esco2 Esd Esf1 Esp34 Espl1
Espn Esr2 Esrra Esrrb Ess2 Esyt1 Esyt2 Esyt3 Etaa1 Etf1 Etfa Etfb Etfbkmt Etfdh Etfrf1 Ethe1 Etl4 Etnk1 Etnk2 Ets1 Ets2 Etv1 Etv4 Etv5 Etv6
Eva1b Evc2 Evi2b Evi5 Evi5l Evl Ewsr1 Exd1 Exd2 Exo5 Exoc1 Exoc2 Exoc3 Exoc4 Exoc5 Exoc6b Exoc7 Exoc8 Exog Exosc1 Exosc10 Exosc2 Exosc3 Exosc4 Exosc5
Exosc7 Exosc8 Exosc9 Ext1 Ext2 Extl1 Extl3 Eya1 Eya3 Ezh1 Ezh2 Ezr F11r F2r F2rl1 F3 F8 F8a Fa2h Faah Faap100 Faap20 Faap24 Fabp2 Fabp3
Fadd Fads1 Faf1 Faf2 Fah Fahd1 Fahd2a Faim Fam107b Fam110a Fam110b Fam111a Fam114a2 Fam117a Fam117b Fam120a Fam124a Fam124b Fam131a Fam131c Fam133b Fam135a Fam13b Fam149b Fam151b
Fam161a Fam161b Fam162a Fam163b Fam167b Fam168a Fam168b Fam169a Fam171a2 Fam171b Fam174a Fam174c Fam181b Fam185a Fam193a Fam193b Fam199x Fam204a Fam20b Fam20c Fam216a Fam219a Fam219b Fam220a Fam221a
Fam222a Fam222b Fam227b Fam229b Fam234a Fam234b Fam237b Fam241a Fam241b Fam32a Fam3a Fam3c Fam43a Fam50a Fam53a Fam53c Fam72a Fam76a Fam76b Fam78a Fam78b Fam81a Fam89a Fam89b Fam8a1
Fam90a1b Fam91a1 Fam98a Fam98b Fam98c Fan1 Fanca Fancb Fancc Fancd2 Fancd2os Fance Fancg Fanci Fancl Fancm Fank1 Far1 Farp1 Farp2 Fars2 Farsa Farsb Fasn Fastk
Fastkd1 Fastkd2 Fastkd3 Fastkd5 Fat1 Fau Faxc Fbf1 Fbl Fblim1 Fbln1 Fbln2 Fbln7 Fbp2 Fbrsl1 Fbxl12 Fbxl13 Fbxl14 Fbxl15 Fbxl17 Fbxl18 Fbxl19 Fbxl2 Fbxl20 Fbxl21
Fbxl3 Fbxl4 Fbxl5 Fbxl6 Fbxl9 Fbxo10 Fbxo11 Fbxo15 Fbxo16 Fbxo17 Fbxo2 Fbxo21 Fbxo22 Fbxo24 Fbxo25 Fbxo27 Fbxo28 Fbxo3 Fbxo30 Fbxo31 Fbxo32 Fbxo33 Fbxo34 Fbxo36 Fbxo38
Fbxo4 Fbxo41 Fbxo42 Fbxo43 Fbxo44 Fbxo45 Fbxo46 Fbxo47 Fbxo48 Fbxo5 Fbxo6 Fbxo7 Fbxo8 Fbxo9 Fbxw11 Fbxw17 Fbxw2 Fbxw27 Fbxw5 Fbxw7 Fbxw8 Fbxw9 Fcf1 Fcgr2b Fcho1
Fchsd1 Fchsd2 Fcor Fcrl1 Fcsk Fdft1 Fdps Fdx1 Fdx2 Fdxacb1 Fdxr Fech Fem1a Fem1b Fem1c Fen1 Fermt2 Ferry3 Fes Fev Fez1 Fez2 Ffar4 Fgd1 Fgd4
Fgd5 Fgd6 Fgf20 Fgf22 Fgf4 Fgfr1 Fgfr1op2 Fgfr2 Fgfr3 Fgfr4 Fgfrl1 Fgr Fh1 Fhad1 Fhdc1 Fhip1b Fhip2a Fhit Fhl3 Fhl4 Fhod1 Fibp Ficd Fig4 Fign
Fignl1 Filip1 Filip1l Fimp1 Fip1l1 Fis1 Fitm2 Fiz1 Fkbp14 Fkbp15 Fkbp1a Fkbp1b Fkbp2 Fkbp3 Fkbp4 Fkbp5 Fkbp7 Fkbp8 Fkbp9 Fktn Flad1 Flcn Fli1 Flii Flna
Flnb Flot1 Flot2 Flrt3 Flt3l Flvcr1 Flvcr2 Flywch1 Flywch2 Fmc1 Fmn1 Fmn2 Fmnl1 Fmnl2 Fmnl3 Fmo3 Fmo4 Fmr1 Fn3krp Fnbp1 Fnbp1l Fnbp4 Fndc10 Fndc11 Fndc3a
Fndc3b Fndc7 Fnip1 Fnip2 Fnta Fntb Folr1 Fos Fosb Fosl1 Fosl2 Foxa3 Foxh1 Foxi3 Foxj1 Foxj2 Foxj3 Foxk1 Foxk2 Foxm1 Foxn2 Foxn3 Foxo3 Foxo6 Foxp1
Foxp2 Foxp4 Foxred1 Foxred2 Foxs1 Fpgs Fpgt Fra10ac1 Frat1 Frat2 Frem2 Frg1 Frg2f1 Frmd4a Frmd4b Frmd6 Frmd8 Frmpd4 Frs2 Frs3 Fry Fryl Fscn1 Fsd1 Fsd1l
Fstl3 Fstl5 Fth1 Ftl1 Fto Ftsj1 Ftsj3 Fubp1 Fubp3 Fuca1 Fundc2 Fuom Furin Fus Fut10 Fut8 Fut9 Fuz Fv1 Fxn Fxr1 Fxr2 Fxyd5 Fyco1 Fyn
Fyttd1 Fzd1 Fzd2 Fzd3 Fzd4 Fzd5 Fzd7 Fzd9 Fzr1 G2e3 G3bp1 G3bp2 G430095P16Rik G530012D18Rik G6pc3 Gaa Gab1 Gab3 Gabarap Gabarapl2 Gabbr1 Gabpa Gabpb1 Gabpb2 Gabrb2
Gadd45a Gadd45b Gadd45g Gadd45gip1 Gak Gal3st3 Gale Galk1 Galk2 Galns Galnt1 Galnt13 Galnt17 Galnt2 Galnt4 Galnt9 Galntl5 Galr3 Galt Gamt Gan Ganab Ganc Gap43 Gapdh
Gapvd1 Gar1 Garem1 Garin1a Garin5a Garnl3 Gars1 Gart Gas2 Gas2l1 Gas2l3 Gas6 Gata2 Gata3 Gatad1 Gatad2a Gatad2b Gatb Gatc Gatd1 Gatd3a Gatm Gba1 Gba2 Gbe1
Gbf1 Gbp4 Gbp5 Gbp7 Gbx2 Gca Gcat Gcc1 Gcc2 Gcdh Gcfc2 Gclc Gclm Gcn1 Gcnt1 Gcnt2 Gcsh Gda Gdap1 Gde1 Gdf1 Gdf3 Gdf5 Gdf9 Gdi1
Gdi2 Gdpd1 Gdpd3 Gdpd5 Gdpgp1 Gemin2 Gemin4 Gemin5 Gemin6 Gemin7 Gemin8 Gen1 Get1 Get4 Gfap Gfer Gfi1b Gfm1 Gfm2 Gfod1 Gfod2 Gfpt1 Gfpt2 Gfus Gga1
Gga2 Gga3 Ggact Ggct Ggcx Ggh Ggnbp1 Ggnbp2 Ggps1 Ggt7 Ggta1 Ghitm Ghr Ghrl Gid4 Gid8 Gigyf2 Gin1 Ginm1 Gins1 Gins2 Gins3 Gins4 Gipc1 Git1
Git2 Gja1 Gja4 Gjc1 Gk Gk5 Gla Glb1l Glb1l2 Glcci1 Gldc Gle1 Glg1 Gli1 Gli2 Gli3 Glipr1 Glipr2 Glis1 Glis2 Glmn Glmp Glod4 Glra1 Glrx2
Glrx3 Glrx5 Gls Glt28d2 Glt8d1 Glt8d2 Gltp Glud1 Glul Glyr1 Gm10300 Gm10382 Gm10384 Gm10401 Gm10549 Gm10644 Gm10699 Gm10715 Gm10717 Gm10719 Gm10720 Gm10722 Gm10762 Gm10778 Gm10941
Gm10964 Gm11042 Gm11168 Gm11175 Gm1123 Gm11541 Gm11627 Gm12258 Gm14393 Gm14403 Gm14443 Gm14548 Gm16253 Gm17175 Gm17349 Gm19426 Gm20390 Gm20403 Gm20422 Gm20431 Gm20441 Gm20458 Gm20503 Gm20517 Gm20518
